Pantherophis obsoletus: curated Gene Ontology annotations
Source: UniProt-GOA
Evidence codes: ISS sequence or structural similarity

mitochondrial inner membrane (cellular component, GO:0005743)
- MT-CYB (Cytochrome b): located in, ISS
